Phenotype: abnormal kidney outer medulla morphology
Species: Mus musculus
Database: Mouse Genome Informatics, Mammalian Phenotype annotations of single-gene genotypes
Description: any structural anomaly of the outer medullary region of the adult kidney containing the short Loops of Henle and collecting ducts
Identifier: MP:0011332
Parent terms: is a abnormal kidney medulla morphology
Child terms with annotated genes: abnormal kidney outer medulla inner stripe morphology (2); abnormal kidney outer medulla outer stripe morphology (1)

Genes whose perturbation gives this phenotype (2):
- Fgf10 (fibroblast growth factor 10): Fgf10<tm1Ska>/Fgf10<tm1Ska> PMID:11062007
- Nfat5 (nuclear factor of activated T cells 5): Nfat5<tm1Rao>/Nfat5<tm1Rao> PMID:14983020

Further genes annotated to more specific terms (2):
Arsk, Lgmn
